GeneRIF Biological Term Annotations
Organism: Homo sapiens
Source: Harmonizome
Statements describing functions of genes distilled from biomedical publications

mewo: E2F3, HSF1, MMP2
as3mt: AS3MT, GSTO1
  arsenite methyltransferase. AS3MT catalyzes the transfer of a methyl group from S-adenosyl-L-methionine (AdoMet) to trivalent arsenical and may play a role in arsenic metabolism (Lin et al., 2002 [PubMed 11790780]).[supplied by OMIM, Mar 2008] (NCBI Entrez Gene Database, 57412)
pnr: NR2E1, NR2E3, NR2F1, NR2F2, NR2F6, TP53
slc45a3: ERG, KLK3, SLC45A3, TMPRSS2
krt17: EGFR, KRT16, KRT17, KRT6A, KRT6B, MSN
  keratin 17, type I. This gene encodes the type I intermediate filament chain keratin 17, expressed in nail bed, hair follicle, sebaceous glands, and other epidermal appendages. Mutations in this gene lead to Jackson-Lawler type pachyonychia congenita and steatocystoma multiplex. [provided by RefSeq, Aug 2008] (NCBI Entrez Gene Database, 3872)
menadioneinduced: DCPS, GSTA1
deregentinsoluble: APP, MAPT
fgf2fgfr1cep57: CEP57, FGF2, FGFR1
adra2b: ADRA2A, ADRA2B, SLC6A4
  adrenoceptor alpha 2B. This intronless gene encodes a seven-pass transmembrane protein. This protein is a member of a subfamily of G protein-coupled receptors that regulate neurotransmitter release from sympathetic nerves and from adrenergic neurons in the central nervous system. [provided by RefSeq, Apr 2014] (NCBI Entrez Gene Database, 151)
efferocytosis: HAVCR1, KNG1, MERTK, MIR21, PLAUR
  The recognition and removal of an apoptotic cell by a neighboring cell or by a phagocyte. (Gene Ontology, GO_0043277)
btf3: BTF3, ESR1, HINT1, NDRG1, ODC1
  basic transcription factor 3. This gene encodes the basic transcription factor 3. This protein forms a stable complex with RNA polymerase IIB and is required for transcriptional initiation. Alternative splicing results in multiple transcript variants encoding different isoforms. This gene has multiple pseudogenes. [provided by RefSeq, Jul 2008] (NCBI Entrez Gene Database, 689)
fk866: FOXO3, GADD45A, NAMPT
xase: F10, F8, F9, SERPINA10
atg2a: ATG2A, ATG2B, ULK1
  autophagy related 2A.  (NCBI Entrez Gene Database, 23130)
hspb7: CLCNKA, HSPB1, HSPB6, HSPB7, HSPB8
  heat shock 27kDa protein family, member 7 (cardiovascular).  (NCBI Entrez Gene Database, 27129)
rab39a: CASP1, IL1B, RAB39A
  RAB39A, member RAS oncogene family.  (NCBI Entrez Gene Database, 54734)
xlr: NEWENTRY, SYCP3
flk1neuropilin1: KDR, VEGFA
s1pr2: EZR, ITGB4, S1PR1, S1PR2, S1PR3
  sphingosine-1-phosphate receptor 2. This gene encodes a member of the G protein-coupled receptors, as well as the EDG family of proteins. This protein participates in sphingosine 1-phosphate-induced cell proliferation, survival, and transcriptional activation [provided by RefSeq, Jul 2008] (NCBI Entrez Gene Database, 9294)
degradationindependent: FLNB, HDAC7, PRKN, PRKCA, VEGFA
poli: MC4R, POLI
  polymerase (DNA directed) iota.  (NCBI Entrez Gene Database, 11201)
ttbk2: CEP164, PRKX, RPS6KA6, TTBK2
  tau tubulin kinase 2. This gene encodes a serine-threonine kinase that putatively phosphorylates tau and tubulin proteins. Mutations in this gene cause spinocerebellar ataxia type 11 (SCA11); a neurodegenerative disease characterized by progressive ataxia and atrophy of the cerebellum and brainstem. [provided by RefSeq, Aug 2009] (NCBI Entrez Gene Database, 146057)
cyp46: APOE, CYP46A1, PRND, PRNP
rffl: ARAF, BRAF, RFFL
  ring finger and FYVE-like domain containing E3 ubiquitin protein ligase.  (NCBI Entrez Gene Database, 117584)
xeosinophilderived: EPX, RNASE3
tgfbetareview: KLF10, SMAD2, SMAD3
metallopeptidases: MIR221, MIR222, PTEN, TIMP3, TNFSF10
antiparasitic: IDO1, IFNG, LTF, MMP2, MMP9, RNASE3
psf3: CDC45, E2F1, ESR1, GINS1, GINS3
bullosaassociated: CDKN2A, TP53
